Phenotype: normal cellular proline level
Species: Schizosaccharomyces pombe
Database: PomBase single-locus phenotype annotations
Description: A cell phenotype observed in the vegetative growth phase of the life cycle in which the amount of L-proline measured in the cell is normal (i.e. indistinguishable from wild type).
Identifier: FYPO:0002745
Synonyms: normal cellular L-proline level; normal cellular proline level during vegetative growth; normal level of proline in cell
Parent terms: is a normal level of substance in cell during vegetative growth

Genes whose perturbation gives this phenotype (2):
- tsc1 (Rheb GAP, hamartin Tsc1): tsc1delta (deletion, Substance quantification) PMID:14718525
- tsc2 (Rheb GAP, tuberin Tsc2): tsc2delta (deletion, Substance quantification) PMID:14718525
